microRNA set: Lox
Species: Mus musculus
Database: miEAA, NPInter mature

microRNAs (6):
mmu-miR-467b-3p, mmu-miR-135b-5p, mmu-miR-669h-3p, mmu-miR-1933-3p, mmu-miR-291b-3p, mmu-miR-135a-5p
